Disease: angiomyolipoma
Species: Xenopus tropicalis
Database: Alliance of Genome Resources disease annotations
Description: A cell type benign neoplasm that is primarily located in the kidneys but may be found in the lungs, liver or other organs and is derived from perivascular epithelioid cells.
Identifier: DOID:3314
Synonyms: angiomyolipomas
Parent terms: is a cell type benign neoplasm; is a perivascular epithelioid cell tumor; is a Adipose Tissue Neoplasms
Child terms with annotated genes: hepatic angiomyolipoma (1); kidney angiomyolipoma (1)
Evidence codes: IEA electronic annotation

Associated genes (6):
- ogg1 (8-oxoguanine DNA glycosylase): implicated via orthology, IEA based on OGG1 (Hsa)
- pten (phosphatase and tensin homolog): marker via orthology, IEA based on PTEN (Hsa)
- stat1 (signal transducer and activator of transcription 1): marker via orthology, IEA based on STAT1 (Hsa)
- stat3 (signal transducer and activator of transcription 3 gene 1): marker via orthology, IEA based on STAT3 (Hsa)
- stat3.2 (signal transducer and activator of transcription 3, gene 2): marker via orthology, IEA based on STAT3 (Hsa)
- tsc2 (TSC complex subunit 2): marker via orthology, IEA based on TSC2 (Hsa)

Further genes annotated to more specific terms (1):
- mtor (mechanistic target of rapamycin kinase)
